Organism: Rattus norvegicus
Source: Gene Ontology annotations
Aspect: molecular function
Evidence codes: IMP mutant phenotype; ISO sequence orthology

Genes annotated directly (2):
- Lifr (LIF receptor subunit alpha): contributes to, ISO | enables, IMP PMID:14638908; ISO
- Il6st (interleukin 6 cytokine family signal transducer): contributes to, ISO

GO term: leukemia inhibitory factor receptor activity
Combining with leukemia inhibitory factor (LIF) and transmitting the signal from one side of the membrane to the other to initiate a change in cell activity.
Identifier: GO:0004923
Synonyms: LIF receptor activity
Parent terms: is a ciliary neurotrophic factor receptor activity
